# commissural neuron differentiation in spinal cord

Organism: Bos taurus
Source: Gene Ontology annotations
Aspect: biological process
Evidence codes: IBA biological aspect of ancestor; IEA electronic annotation; ISS sequence or structural similarity

The process in which neuroepithelial cells in the ventral neural tube acquire specialized structural and/or functional features of commissural neurons. Commissural neurons in both vertebrates and invertebrates transfer information from one side of their bodies to the other through the midline. Differentiation includes the processes involved in commitment of a cell to a specific fate.

Genes annotated directly (1):
- DRAXIN (dorsal inhibitory axon guidance protein): involved in, ISS; IBA; IEA

Identifier: GO:0021528
Parent terms: is a cell differentiation in spinal cord; is a central nervous system neuron differentiation
